ADCYAP1R1
Homo sapiens, miEAA, miRTarBase mature

microRNAs (36):
hsa-miR-1323 hsa-miR-136-5p hsa-miR-190a-5p hsa-miR-190b-5p hsa-miR-204-5p hsa-miR-211-5p hsa-miR-2114-5p hsa-miR-27b-5p hsa-miR-329-3p hsa-miR-340-3p hsa-miR-362-3p hsa-miR-365a-3p hsa-miR-365b-3p hsa-miR-377-3p hsa-miR-3941 hsa-miR-4311 hsa-miR-4446-5p hsa-miR-4480 hsa-miR-4731-3p hsa-miR-4755-5p hsa-miR-4789-3p hsa-miR-4801 hsa-miR-5006-3p hsa-miR-5088-3p hsa-miR-548o-3p
hsa-miR-603 hsa-miR-6074 hsa-miR-623 hsa-miR-627-3p hsa-miR-664a-3p hsa-miR-6758-3p hsa-miR-6827-3p hsa-miR-6832-3p hsa-miR-8055 hsa-miR-8063 hsa-miR-8485
